Organism: Homo sapiens
Source: Alliance of Genome Resources disease annotations
Evidence codes: IAGP association of genotype and phenotype; IDA direct assay; IEA electronic annotation; IEP expression pattern

Associated genes (33):
- VDR (vitamin D receptor): implicated, IAGP PMID:24796371
- GSTP1 (glutathione S-transferase pi 1): implicated, IAGP PMID:14726935
- GSTM1 (glutathione S-transferase mu 1): implicated, IAGP PMID:24120392
- EDN1 (endothelin 1): marker via orthology, IEA based on Edn1 (Rno)
- SFTPD (surfactant protein D): implicated, IAGP PMID:17264398
- GSTT1 (glutathione S-transferase theta 1): implicated, IAGP PMID:24120392
- BAX (BCL2 associated X, apoptosis regulator): marker via orthology, IEA based on Bax (Rno)
- CXCL2 (C-X-C motif chemokine ligand 2): marker via orthology, IEA based on Cxcl1 (Rno)
- BID (BH3 interacting domain death agonist): marker via orthology, IEA based on Bid (Rno)
- SCGB1A1 (secretoglobin family 1A member 1): marker, IEP PMID:11435254
- EPAS1 (endothelial PAS domain protein 1): marker via orthology, IEA based on Epas1 (Rno)
- MBL2 (mannose binding lectin 2): implicated, IAGP PMID:22882323
- FLT1 (fms related receptor tyrosine kinase 1): implicated, IDA PMID:22003089
- TNF (tumor necrosis factor): implicated, IAGP PMID:15286263
- CXCL1 (C-X-C motif chemokine ligand 1): marker via orthology, IEA based on Cxcl1 (Rno)
- DAG1 (dystroglycan 1): implicated, IAGP PMID:17196572
- NFKBIA (NFKB inhibitor alpha): implicated, IAGP PMID:23487427
- CHI3L1 (chitinase 3 like 1): marker, IEP PMID:20558631
- MUC1 (mucin 1, cell surface associated): marker, IEP PMID:18025794
- CASP3 (caspase 3): marker via orthology, IEA based on Casp3 (Rno)
- IL1B (interleukin 1 beta): marker, IEP PMID:15539764
- CASP9 (caspase 9): marker via orthology, IEA based on Casp9 (Rno)
- CD209 (CD209 molecule): marker, IEP PMID:20050784
- IL1RN (interleukin 1 receptor antagonist): implicated, IAGP PMID:22882323 | marker, IEP PMID:15539764
- CAT (catalase): implicated via orthology, IEA based on Cat (Rno)
- TP53 (tumor protein p53): marker via orthology, IEA based on Tp53 (Rno)
- MIF (macrophage migration inhibitory factor): marker, IEP PMID:18097062
- CXCL3 (C-X-C motif chemokine ligand 3): marker via orthology, IEA based on Cxcl1 (Rno)
- SFTPB (surfactant protein B): implicated, IAGP PMID:15102713; IAGP PMID:17264398; IAGP PMID:12424586; 1 more
- SFTPA1 (surfactant protein A1): implicated, IAGP PMID:11105614; IAGP PMID:17264398
- SERPINE1 (serpin family E member 1): marker, IEP PMID:25140773
- CASP8 (caspase 8): marker via orthology, IEA based on Casp8 (Rno)
- HIF1A (hypoxia inducible factor 1 subunit alpha): marker via orthology, IEA based on Hif1a (Rno)

Shown not to apply (1):
- TNF : not implicated, IAGP PMID:15286263

Disease: bronchopulmonary dysplasia
A lung disease that is characterized by underdeveloped lungs in newborns that can be easily irritated or inflamed after birth resulting in damage to the alveoli of the lungs and bronchi. Most newborns who develop BPD are born more than 10 weeks before their due dates, weigh less than 2 pounds at birth, and have breathing problems.
Identifier: DOID:11650
Synonyms: bronchopulmonary dysplasia of newborn; bronchopulmonary dysplasias; Chronic lung disease of prematurity; Neonatal chronic lung disease; neonatal chronic respiratory disease; perinatal bronchopulmonary dysplasia
Parent terms: is a Ventilator-Induced Lung Injury; is a Premature Infant Diseases
